voltage-gated calcium channel activity involved in cardiac muscle cell action potential
Bos taurus, Gene Ontology annotations

Enables the transmembrane transfer of a calcium ion by a voltage-gated channel across the plasma membrane of a cardiac muscle cell that contributes to the depolarization phase of an action potential. A voltage-gated channel is a channel whose open state is dependent on the voltage across the membrane in which it is embedded.

Identifier: GO:0086007
Parent terms: is a voltage-gated calcium channel activity
Child terms with annotated genes: voltage-gated calcium channel activity involved in bundle of His cell action potential (1)
Aspect: molecular function
Evidence codes: IEA electronic annotation

Genes annotated directly (1):
- CACNA1D (calcium voltage-gated channel subunit alpha1 D): enables, IEA

Further genes annotated to more specific terms (1):
- CACNA2D1 (calcium voltage-gated channel auxiliary subunit alpha2delta 1)
